Organism: Mus musculus
Source: miEAA, miRBase Seed family mature

microRNAs (1):
- mmu-miR-7020-3p

microRNA set: ACCCCUC
